Gene set: PMC5828651 F5
Species: Homo sapiens
Database: Enrichr library PFOCR Pathways 2023
Study: PMC5828651
Set type: genes read from a pathway figure of a published paper
Resource: https://pfocr.wikipathways.org/

Genes (9):
CASP10, CASP3, CASP6, CASP8, DFFA, ELF2, FAS, MAVS, TNF
